Organism: Homo sapiens
Source: ChEA3 tissue library, upper GI
Content: genes co-expressed with the factor in samples of this tissue

Co-expressed genes (300):
RP11-93H12.3 OR6C4 RP11-451O13.1 CTD-2315A10.2 RP13-140E4.1 CEP57L1P1 RP11-678D18.1 AC245015.1 CTC-448F2.3 CD200R1L RPL21P109 RP13-75G22.1 RP11-440K22.1 RP11-296O14.1 RP11-432F4.2 SLC22A10 TEKT5 GAPDHP39 AC108039.1 CTC-260E6.2 RP11-134F2.7 HEY1 LAMP5 RP11-446E24.4 RP11-83J16.1
AC105399.2 AC007560.1 RP11-570P14.1 OR10R1P NAP1L6P BCAN RP11-182N22.7 HMGB1P31 SEPTIN7P7 RPSAP43 SETP9 SHC4 VMA21 TMEM186 SOX10 TMEM253 PABPC3 ABCD2 RP11-435F13.2 RP3-384D21.2 GAL3ST3 ZNF284 NFKBIL1 KRT8P36 CKS1BP7
FZD8 ROPN1 EIF3EP1 P2RX3 DEPDC7 PCDH19 PDE4B RPL7AP8 AC005189.6 U40455.1 TCF4 RPS4XP4 MESP2 RP11-341D18.6 SAMD1 RP11-538P18.1 CATIP ZNF697 H2AC9P C19orf81 DNAJC19P6 RP11-395P16.1 PET100 SUGT1P2 RP11-318C24.1
RP11-203F10.6 RP11-290D2.5 RP11-40H20.5 KISS1 RP11-385J1.3 RPL12P10 RP11-448N11.2 ORM2 ASCL1 RP11-420K10.1 RP5-1068B5.1 RNF150 AC010132.11 SGK2 LAT2 RP11-466F5.3 NTSR1 AC005014.5 DEAF1 ZNF439 LRRC9 HNRNPA1P47 KIAA0408 OTX1 RP11-220D10.1
MSANTD1 CEP164 PHF21B DAB1 CHRNA1 HSPA7 EEF1A1P30 RP11-267M23.6 SIAH1 CCDC61 FOLR3 ZNF528 RCHY1 CEP89 H2AC18 ZSWIM6 MRPL50 RPL7P19 SORCS1 NGF RP11-231N9.1 RP11-130L8.3 PLEKHA8P1 RPS11P7 RP11-261B23.2
DOCK10 RP11-77O7.1 RP11-428J1.2 S100B TNN NTMT1 UTP6 ABCD4 CCN6 ZNF260 VMAC RP11-77H9.1 TGIF1 PCDHA6 LSM1P1 FAM24B SLIRP-OT1 GIPC3 RP11-977G19.10 RYBP SPATA3 NOS3 RPS26P28 MATN4 RND2
LSM4 SMARCC1 ANTKMT KBTBD7 SCX SRP19 RGS3 TLX3 ING2 TMEM178A FIGN DLX2 ENY2 RPS15AP5 RP11-864N7.2 AC092569.2 ATXN10 RP11-351E7.2 SPRYD7 RP11-715J22.1 RPS6P16 SLC12A5 LDLRAD4 CLBA1 RP11-463J7.3
MYO5BP3 COP1P1 CYP2F1 RP11-568J23.1 RP11-142L4.3 MINAR1 KCTD9P5 ZBTB3 RPL23AP91 RP11-5P22.1 RPL12P24 GABRB1 MAGED4B KLF3P1 RPSAP53 DNAJB1P1 LCORL RP11-457M11.6 PCDHGA6 RBM44 SLC67A1-AS BOLA2B RPL21P33 LARP7 RP11-582E3.4
RP11-386M24.4 PRR18 MEF2B CTD-2161E19.1 FOXI3 IARS2P1 C9orf78 MAGI2 RP11-455G16.1 FIG4 PKP2 RPL37P15 WDR7 LNP1 FAM185A ARL9 ZNF654 CTC-260E6.9 ZNF683 C2orf80 KLF17 SPMIP11 RP11-841C19.1 TIMM8BP2 MTRNR2L7
ZNF536 KCND1 MTCO1P53 RPL30P2 CDK17 CDRT4 UBE2D3P1 ZNF565 BMS1P13 RP11-292B8.2 NARF PLP1 GPHRA SH2D3C FMO1 RPL27 P2RX2 TMEM178B ZNF624 ARMH4 RPL21P129 PTMAP1 SLC35F1 KB-1396H2.2 BRDT
RP11-57G10.1 SHD CYP4A11 SUGCT CTC-493P15.2 LACTB LAMTOR3 TMCO1 NAA30 CYB561A3 GTF2IRD2P1 DCAF8L2 SNRPB2 RP13-15M17.1 RP11-722G7.1 CNIH2 ABRA PLAG1 RPL4P4 RALA RP11-429P3.2 ARGLU1 RPS24P13 SPACA7 E2F3
TMEM18 TAF6L RPL17P25 PTPRZ1 HMGA1P3 CTCF ATP7A NDUFAF8 COG5 SLC9A7 FAM9B SV2B AC013267.1 RP11-75L1.2 ULK2 IGF2BP2 RPS25 RP11-458F8.3 RP11-436J20.1 CMTM2 PAQR6 RPL9P25 RNF157 AD000091.3 RALYL

Transcription factor: ZNF195 (zinc finger protein 195)
